microRNA set: HLA-F-AS1
Species: Homo sapiens
Database: miEAA, NPInter precursor

microRNAs (1):
- hsa-mir-24-1
